adult fruitless aIP-e (female) neuron
Drosophila melanogaster, Alliance of Genome Resources curated wild-type expression

Adult female fruitless neuron with its soma lateral to the lateral horn, ventral to aSP-k (aSP8), and arborization only in the ipsilateral hemisphere, including the lateral horn (Yu et al., 2010). It develops from neuroblast BLAv2 (VLPl2) (Ito et al., 2013). There are approximately 27 of these cells per hemisphere (Cachero et al., 2010).

Identifier: FBbt:00110439
Synonyms: adult female fruitless aSP9 neuron; female aIP-e neuron; female AL6a neuron; female LC2 neuron
Parent terms: is a adult fruitless aIP-e neuron; part of female organism

Genes expressed here (1):
- fru (fruitless): (adult stage, in situ reporter) PMID:21124455; (adult stage, in situ reporter) PMID:20832311
